positive regulation of fatty acid biosynthetic process
Caenorhabditis elegans, Gene Ontology annotations

Any process that activates or increases the frequency, rate or extent of the chemical reactions and pathways resulting in the formation of fatty acids.

Identifier: GO:0045723
Synonyms: positive regulation of fatty acid anabolism; positive regulation of fatty acid biosynthesis; positive regulation of fatty acid formation; positive regulation of fatty acid synthesis; up regulation of fatty acid biosynthetic process; up-regulation of fatty acid biosynthetic process
Parent terms: is a regulation of fatty acid biosynthetic process; is a positive regulation of fatty acid metabolic process; is a positive regulation of lipid biosynthetic process
Regulates: positively regulates fatty acid biosynthetic process
Aspect: biological process
Evidence codes: IMP mutant phenotype

Genes annotated directly (2):
- bckd-1B (2-oxoisovalerate dehydrogenase subunit beta, mitochondrial): involved in, IMP PMID:26683372
- dbt-1 (Lipoamide acyltransferase component of branched-chain alpha-keto acid dehydrogenase complex, mitochondrial): involved in, IMP PMID:26683372
